Relations of Homo sapiens OFD1 in curated interaction databases, through Pathway Commons

OFD1 interacts with ACTR3 (BioGRID) [PMID 34079125]; ADSL (IntAct/BioGRID) [PMID 26638075]; AFDN (BioGRID) [PMID 34079125]; AGBL4 (BioGRID) [PMID 36674791]; AHI1 (IntAct/BioGRID) [PMID 26638075]; AIMP1 (IntAct/BioGRID) [PMID 27173435]; AIMP2 (IntAct/BioGRID) [PMID 27173435]; AIP (IntAct/BioGRID) [PMID 26638075]; AKAP12 (IntAct/BioGRID) [PMID 26638075]; AKT1 (BioGRID) [PMID 34941261]; ALDH1B1 (IntAct/BioGRID) [PMID 26638075]; AMOT (IntAct/BioGRID) [PMID 24255178, 34079125]; ANAPC2 (BioGRID) [PMID 34079125]; ANAPC5 (IntAct/BioGRID) [PMID 26638075]; ANLN (BioGRID) [PMID 31586073]; AP2B1 (BioGRID) [PMID 34079125]; APBB1 (IntAct) [PMID 24284412]; ATG13 (IntAct) [PMID 33368531]; ATG16L1 (BioGRID) [PMID 37689310]; AURKB (IntAct/BioGRID) [PMID 26638075, 29568061]; BAG2 (IntAct/BioGRID) [PMID 26496610]; BBS4 (IntAct/BioGRID) [PMID 26496610]; BCAS3 (IntAct/BioGRID) [PMID 26638075]; BCAS4 (BioGRID) [PMID 26638075]; BICD1 (BioGRID) [PMID 28718761].
OFD1 interacts with BMI1 (IntAct/BioGRID) [PMID 26638075]; BORCS6 (BioGRID) [PMID 34079125]; BTRC (BioGRID) [PMID 25900982]; C10orf88 (IntAct/BioGRID) [PMID 26638075]; C2CD3 (IntAct/BioGRID) [PMID 24997988, 26496610]; C6orf141 (IntAct/BioGRID) [PMID 28514442]; CACYBP (IntAct/BioGRID) [PMID 26638075]; CAMSAP3 (IntAct/BioGRID) [PMID 26638075]; CAPN2 (BioGRID) [PMID 33961781]; CC2D1A (IntAct/BioGRID) [PMID 26638075]; CC2D2A (IntAct/BioGRID) [PMID 26638075]; CCDC138 (IntAct/BioGRID) [PMID 26496610, 26638075]; CCDC14 (IntAct/BioGRID) [PMID 24613305, 26496610, 26638075, 34079125]; CCDC18 (IntAct/BioGRID) [PMID 26496610, 26638075]; CCDC22 (IntAct/BioGRID) [PMID 26638075]; CCDC57 (IntAct/BioGRID) [PMID 26638075]; CCDC61 (IntAct/BioGRID) [PMID 26496610]; CCDC77 (IntAct/BioGRID) [PMID 26496610]; CCDC8 (BioGRID) [PMID 24711643]; CCDC85C (IntAct/BioGRID) [PMID 26638075]; CCNA2 (IntAct/BioGRID) [PMID 26638075]; CCNB1 (IntAct/BioGRID) [PMID 26638075]; CCSER2 (IntAct/BioGRID/HPRD) [PMID 16169070]; CDC37 (IntAct/BioGRID) [PMID 26638075]; CDK2 (IntAct/BioGRID) [PMID 26638075].
OFD1 interacts with CDK5RAP2 (BioGRID) [PMID 34079125]; CENPE (IntAct/BioGRID) [PMID 26496610]; CENPJ (IntAct/BioGRID) [PMID 26638075]; CEP104 (IntAct/BioGRID) [PMID 26638075]; CEP120 (IntAct/BioGRID) [PMID 26638075]; CEP126 (IntAct/BioGRID/HPRD) [PMID 16169070]; CEP128 (IntAct/BioGRID) [PMID 26496610, 26638075]; CEP131 (IntAct/DIP/BioGRID) [PMID 24089205, 26496610, 26638075]; CEP135 (IntAct/BioGRID) [PMID 26496610, 26638075, 34079125]; CEP152 (IntAct/BioGRID) [PMID 26638075]; CEP162 (IntAct/BioGRID) [PMID 26638075]; CEP164 (IntAct/BioGRID) [PMID 26638075]; CEP170 (IntAct/BioGRID) [PMID 26638075]; CEP170B (IntAct/BioGRID) [PMID 26638075]; CEP192 (IntAct/BioGRID) [PMID 24613305, 26638075]; CEP20 (IntAct/BioGRID) [PMID 26496610, 26638075, 33961781]; CEP290 (IntAct/BioGRID) [PMID 26638075]; CEP295 (IntAct/BioGRID) [PMID 26496610]; CEP350 (IntAct/BioGRID) [PMID 26496610, 26638075]; CEP43 (IntAct/BioGRID) [PMID 26496610, 26638075]; CEP44 (IntAct/BioGRID) [PMID 26638075]; CEP55 (IntAct/BioGRID) [PMID 26638075]; CEP63 (IntAct/BioGRID) [PMID 24613305, 26638075, 35709258]; CEP72 (IntAct/BioGRID) [PMID 26496610, 26638075]; CEP85 (IntAct/BioGRID) [PMID 26638075, 29395067].
OFD1 interacts with CEP89 (IntAct/BioGRID) [PMID 26638075]; CFAP184 (BioGRID) [PMID 33961781]; CHMP4B (BioGRID) [PMID 31586073]; CHST3 (IntAct/BioGRID) [PMID 27173435]; CIP2A (IntAct/BioGRID) [PMID 26638075]; CLTC (IntAct/BioGRID) [PMID 26638075]; CNOT11 (IntAct/BioGRID) [PMID 26638075]; CNOT9 (BioGRID) [PMID 29395067]; CNTRL (IntAct/BioGRID) [PMID 26638075]; CNTROB (IntAct/BioGRID) [PMID 26638075]; COMMD2 (IntAct/BioGRID) [PMID 26638075]; COMMD4 (IntAct/BioGRID) [PMID 26638075]; COPA (IntAct/BioGRID) [PMID 26638075]; CPEB1 (IntAct/BioGRID) [PMID 35140242]; CSNK1E (IntAct/BioGRID) [PMID 26496610]; CSPP1 (IntAct/BioGRID) [PMID 26496610, 26638075]; CTBP1 (IntAct/BioGRID) [PMID 26638075]; CTPS1 (IntAct/BioGRID) [PMID 26638075]; CTTNBP2NL (IntAct/BioGRID) [PMID 24255178]; CYTH1 (BioGRID) [PMID 33961781]; CYTH4 (BioGRID) [PMID 33961781]; DCTN1 (BioGRID) [PMID 34079125]; DCTN2 (BioGRID) [PMID 34079125]; DENND4C (IntAct/BioGRID) [PMID 26638075]; DEUP1 (BioGRID) [PMID 24613305].
OFD1 interacts with DHFR2 (BioGRID) [PMID 34079125]; DIAPH3 (IntAct/BioGRID) [PMID 26638075]; DISC1 (BioGRID) [PMID 33961781]; DNAAF10 (IntAct/BioGRID) [PMID 26638075]; DNAJA1 (IntAct/BioGRID) [PMID 26638075]; DNAJC7 (IntAct/BioGRID) [PMID 26496610, 26638075]; DNM2 (IntAct/BioGRID) [PMID 26638075]; DPCD (IntAct/BioGRID) [PMID 26638075]; DRC3 (BioGRID) [PMID 33961781]; DSP (IntAct/BioGRID) [PMID 26638075]; DUSP16 (BioGRID) [PMID 33961781]; DYNC1H1 (IntAct/BioGRID) [PMID 26638075]; DYNLL1 (IntAct/BioGRID) [PMID 26496610, 26638075, 27173435, 33961781, 35271311]; DYNLL2 (IntAct/BioGRID) [PMID 27173435, 33961781, 35271311]; DYRK2 (IntAct) [PMID 32707033]; ECT2 (BioGRID) [PMID 31586073]; EHBP1 (IntAct/BioGRID) [PMID 26638075]; EIF4ENIF1 (IntAct/BioGRID) [PMID 26638075]; EIF6 (BioGRID/HPRD) [PMID 16169070]; ELL (IntAct/BioGRID) [PMID 26496610]; ELL2 (IntAct/BioGRID) [PMID 26496610]; EMC3 (IntAct/BioGRID) [PMID 26638075]; ENSA (IntAct/BioGRID) [PMID 28514442]; ENTR1 (IntAct/BioGRID) [PMID 26638075]; ERC1 (IntAct/BioGRID) [PMID 26638075, 27173435].
OFD1 interacts with EXOC4 (IntAct/BioGRID) [PMID 26638075]; FAM120C (BioGRID) [PMID 29395067]; FAM184A (BioGRID) [PMID 33957083]; FAM83B (IntAct/BioGRID) [PMID 26496610]; FARSA (IntAct/BioGRID) [PMID 26638075]; FBF1 (IntAct/BioGRID) [PMID 26638075]; FKBP4 (IntAct/BioGRID) [PMID 26638075]; FLOT1 (IntAct/BioGRID) [PMID 26638075]; FYCO1 (DIP) [PMID 24089205]; GABARAP (IntAct) [PMID 33368531]; GARS1 (IntAct/BioGRID) [PMID 26638075]; GATA4 (BioGRID) [PMID 35182466]; GIGYF1 (IntAct/BioGRID) [PMID 26638075]; GLI2 (IntAct/BioGRID) [PMID 35140242]; GOLGA1 (BioGRID) [PMID 34079125]; GPATCH1 (IntAct/BioGRID) [PMID 26638075]; GPRASP1 (BioGRID/HPRD) [PMID 16169070]; GSK3A (BioGRID) [PMID 36779422]; GSK3B (IntAct/BioGRID) [PMID 29568061, 36779422]; GUSBP5 (BioGRID) [PMID 33961781]; HAUS2 (IntAct/BioGRID) [PMID 26638075]; HAUS3 (IntAct/BioGRID) [PMID 26638075]; HAUS5 (IntAct/BioGRID) [PMID 26638075]; HAUS6 (IntAct/BioGRID) [PMID 26638075]; HAUS7 (IntAct/BioGRID) [PMID 26638075].
OFD1 interacts with HAUS8 (IntAct/BioGRID) [PMID 26638075]; HINT1 (IntAct/BioGRID) [PMID 26638075]; HOOK2 (IntAct) [PMID 34882091]; HSPA4 (IntAct/BioGRID) [PMID 26638075]; HYOU1 (IntAct/BioGRID) [PMID 26638075]; IARS1 (IntAct/BioGRID) [PMID 27173435]; ICE1 (IntAct/BioGRID) [PMID 26496610]; ICE2 (IntAct/BioGRID) [PMID 26496610]; IDH3B (IntAct/BioGRID) [PMID 26638075]; IFT57 (IntAct/BioGRID) [PMID 26638075]; IFT74 (IntAct/BioGRID) [PMID 26638075]; IFT81 (IntAct/BioGRID) [PMID 26638075]; IGF2BP2 (IntAct/BioGRID) [PMID 26638075]; IMPDH2 (IntAct/BioGRID) [PMID 26638075]; IPO5 (IntAct/BioGRID) [PMID 26638075]; IQGAP1 (IntAct/BioGRID) [PMID 26638075]; IRF4 (IntAct/BioGRID) [PMID 35140242]; ITGB3BP (IntAct) [PMID 16169070]; KARS1 (IntAct/BioGRID) [PMID 27173435]; KDM1A (BioGRID) [PMID 34079125]; KEAP1 (DIP) [PMID 24089205]; KIAA0753 (IntAct/BioGRID) [PMID 24613305, 26496610, 26638075]; KIAA1328 (IntAct/BioGRID) [PMID 26496610]; KIAA1671 (IntAct/BioGRID) [PMID 26638075]; KIF14 (BioGRID) [PMID 31586073].
OFD1 interacts with KIFBP (IntAct/BioGRID) [PMID 26638075]; KIFC3 (IntAct/BioGRID) [PMID 26496610]; KLC1 (IntAct/BioGRID) [PMID 26638075]; KLC2 (IntAct/BioGRID) [PMID 26638075]; KRT18 (BioGRID) [PMID 34079125]; KRT19 (BioGRID) [PMID 34079125]; KRT38 (BioGRID) [PMID 33961781]; KRT39 (BioGRID) [PMID 33961781]; KRT8 (BioGRID) [PMID 34079125]; KRT81 (BioGRID) [PMID 33961781]; KRT83 (BioGRID) [PMID 33961781]; KRT86 (BioGRID) [PMID 33961781]; LARS1 (IntAct/BioGRID) [PMID 27173435]; LATS1 (IntAct/BioGRID) [PMID 24255178, 34079125]; LATS2 (BioGRID) [PMID 24255178]; LCA5 (IntAct/BioGRID) [PMID 26638075]; LONP1 (IntAct/BioGRID) [PMID 26638075]; LUC7L2 (IntAct/BioGRID/HPRD) [PMID 16169070]; LURAP1 (BioGRID) [PMID 33961781]; LUZP1 (IntAct/BioGRID) [PMID 26638075]; LZTS2 (BioGRID) [PMID 29395067]; MAGEA9 (BioGRID) [PMID 33961781]; MAGEA9B (BioGRID) [PMID 33961781]; MAP1B (DIP) [PMID 24089205]; MAP1LC3B (IntAct/DIP) [PMID 24089205, 33368531].
OFD1 interacts with MAPRE1 (IntAct/BioGRID) [PMID 26496610, 26638075]; MCM10 (IntAct/BioGRID) [PMID 26496610]; MED4 (IntAct/BioGRID) [PMID 25281560]; MEX3B (BioGRID) [PMID 29395067]; MIB1 (IntAct/BioGRID) [PMID 26496610, 31462741]; MIS18A (IntAct/BioGRID) [PMID 28514442, 33961781]; MKRN2 (BioGRID) [PMID 29395067]; MPHOSPH9 (IntAct/BioGRID) [PMID 26638075]; MRE11 (IntAct/BioGRID) [PMID 26638075]; MRFAP1L1 (BioGRID) [PMID 33961781]; MTCH2 (IntAct/BioGRID) [PMID 26638075]; MYC (BioGRID) [PMID 35013218]; MYO6 (IntAct/BioGRID) [PMID 29467281]; NAA10 (IntAct/BioGRID) [PMID 26638075, 33961781]; NAA11 (BioGRID) [PMID 33961781]; NAP1L4 (IntAct/BioGRID) [PMID 26638075]; NBN (IntAct/BioGRID) [PMID 26638075]; NCAPH2 (IntAct/BioGRID) [PMID 28514442, 33961781]; NCKAP5L (IntAct/BioGRID) [PMID 26638075]; NDC80 (IntAct/BioGRID) [PMID 26638075, 34079125]; NDE1 (IntAct/BioGRID) [PMID 26638075]; NDEL1 (IntAct/BioGRID) [PMID 28514442, 33961781]; NEDD1 (IntAct/BioGRID) [PMID 26638075]; NHLRC2 (BioGRID) [PMID 31594818]; NIN (IntAct/BioGRID) [PMID 26638075, 28718761].
OFD1 interacts with NINL (IntAct/BioGRID) [PMID 26638075, 28718761]; NME7 (IntAct/BioGRID) [PMID 21988832, 26638075]; NNT (IntAct/BioGRID) [PMID 26638075]; NTRK1 (BioGRID) [PMID 25921289]; NUDC (IntAct/BioGRID) [PMID 26638075]; NUDCD3 (IntAct/BioGRID) [PMID 26638075]; ODF2 (IntAct/BioGRID) [PMID 26638075]; PA2G4 (IntAct/BioGRID) [PMID 26638075]; PAN2 (BioGRID) [PMID 23398456]; PCM1 (IntAct/DIP/BioGRID) [PMID 24089205, 26496610, 26638075, 34079125]; PCNT (IntAct/BioGRID) [PMID 26496610, 34079125]; PDIA3 (IntAct/BioGRID) [PMID 26638075]; PDRG1 (IntAct/BioGRID) [PMID 26638075]; PDZRN3 (IntAct/BioGRID) [PMID 26638075]; PGD (IntAct/BioGRID) [PMID 26638075]; PHLDB2 (IntAct/BioGRID) [PMID 26496610]; PIBF1 (IntAct/BioGRID) [PMID 26496610, 26638075]; PIH1D1 (IntAct/BioGRID) [PMID 26638075]; PLEKHG1 (IntAct/BioGRID) [PMID 26638075]; PLEKHM2 (IntAct/BioGRID) [PMID 26496610]; PLK1 (IntAct/BioGRID) [PMID 21988832, 26638075]; PLK4 (BioGRID) [PMID 24613305]; PLOD1 (IntAct/BioGRID) [PMID 26638075]; POC5 (IntAct/BioGRID) [PMID 26638075]; POLR2C (BioGRID) [PMID 34079125].
OFD1 interacts with POLR2E (IntAct/BioGRID) [PMID 26638075]; PPP2R3C (IntAct/BioGRID) [PMID 26496610]; PRKAR2A (IntAct/BioGRID) [PMID 26496610]; PRKAR2B (IntAct/BioGRID) [PMID 26496610]; PSMD14 (IntAct/BioGRID) [PMID 26638075]; PSMD2 (IntAct/BioGRID) [PMID 26638075]; PSMD7 (IntAct/BioGRID) [PMID 26638075]; PTK2 (BioGRID) [PMID 34079125]; PXN (BioGRID) [PMID 34079125]; PYGL (IntAct/BioGRID) [PMID 26638075]; QARS1 (IntAct/BioGRID) [PMID 27173435]; RAB11B (IntAct/BioGRID) [PMID 26638075]; RAB2A (IntAct/BioGRID) [PMID 26638075]; RAB6A (IntAct/BioGRID) [PMID 26638075]; RABEP1 (IntAct/BioGRID) [PMID 26638075]; RAD50 (IntAct/BioGRID) [PMID 26638075]; RASSF2 (IntAct/BioGRID) [PMID 24255178]; RB1CC1 (IntAct/BioGRID) [PMID 33368531, 34226595]; RCN1 (IntAct/BioGRID) [PMID 26638075]; RET (BioGRID) [PMID 26496610, 26638075, 34079125]; RFC5 (IntAct/BioGRID) [PMID 26638075]; RNF214 (BioGRID) [PMID 29395067]; RP9 (IntAct/BioGRID) [PMID 26638075]; RPAP2 (IntAct/BioGRID) [PMID 26638075]; RPAP3 (IntAct/BioGRID) [PMID 26638075].
OFD1 interacts with RPGRIP1 (IntAct/BioGRID) [PMID 26638075]; RPGRIP1L (IntAct/BioGRID) [PMID 26638075]; RRM1 (IntAct/BioGRID) [PMID 26638075]; RRM2 (IntAct/BioGRID) [PMID 26638075]; RUVBL1 (IntAct/BioGRID) [PMID 17761535]; S100A6 (BioGRID) [PMID 28765046, 33961781]; S100B (BioGRID) [PMID 33961781]; SAE1 (IntAct/BioGRID) [PMID 26638075]; SASS6 (IntAct/BioGRID) [PMID 26638075, 34079125]; SAV1 (IntAct/BioGRID) [PMID 24255178]; SDCCAG8 (IntAct/BioGRID) [PMID 26638075, 27173435, 27224062]; SDHC (IntAct/BioGRID) [PMID 26638075]; SEC63 (IntAct/BioGRID) [PMID 26638075]; SEPTIN10 (BioGRID) [PMID 34079125]; SKP2 (IntAct/BioGRID) [PMID 28514442, 33961781]; SLMAP (IntAct/BioGRID) [PMID 24255178]; SMG6 (BioGRID) [PMID 29395067]; SMG7 (BioGRID) [PMID 29395067]; SNAPC4 (BioGRID) [PMID 33961781]; SNRPC (IntAct/BioGRID) [PMID 26638075]; SPAG5 (IntAct/BioGRID) [PMID 26638075]; SPC24 (IntAct/BioGRID) [PMID 26638075]; SPC25 (IntAct/BioGRID) [PMID 26638075]; SPICE1 (IntAct/BioGRID) [PMID 26496610, 26638075]; SPZ1 (IntAct/BioGRID) [PMID 35140242].
OFD1 interacts with SQSTM1 (DIP/BioGRID) [PMID 24089205, 30581152]; SREK1IP1 (IntAct/BioGRID) [PMID 26638075]; SRSF2 (IntAct/BioGRID) [PMID 26638075]; SSX2IP (IntAct/BioGRID) [PMID 26496610, 26638075]; STAM2 (IntAct/BioGRID) [PMID 26638075]; STIL (IntAct/BioGRID) [PMID 26638075, 34079125]; STIP1 (IntAct/BioGRID) [PMID 26638075]; STRAP (IntAct/BioGRID) [PMID 26638075]; STXBP4 (IntAct/BioGRID) [PMID 26638075]; SUGT1 (IntAct/BioGRID) [PMID 26638075]; SUPT5H (IntAct/BioGRID) [PMID 26638075]; SYNE3 (BioGRID) [PMID 34079125]; TANK (IntAct/BioGRID) [PMID 30561431]; TBC1D2B (IntAct/BioGRID) [PMID 26638075]; TBC1D31 (IntAct/BioGRID) [PMID 26496610]; TBK1 (IntAct/BioGRID) [PMID 26638075]; TCHP (IntAct/BioGRID) [PMID 26638075]; TCOF1 (IntAct/BioGRID) [PMID 26638075]; TDRD3 (BioGRID) [PMID 29395067]; THSD4 (IntAct/BioGRID) [PMID 28514442]; TIGAR (IntAct/BioGRID) [PMID 26638075]; TIMM23B (IntAct/BioGRID) [PMID 26638075]; TMEM256 (IntAct/BioGRID) [PMID 26638075]; TMOD1 (BioGRID) [PMID 34079125]; TNFRSF1B (BioGRID) [PMID 33961781].
OFD1 interacts with TNIP1 (IntAct/BioGRID) [PMID 26638075]; TNRC6B (IntAct/BioGRID) [PMID 26638075, 29395067]; TOP3B (BioGRID) [PMID 35748872]; TP53 (IntAct/BioGRID) [PMID 26638075]; TP53BP2 (IntAct/BioGRID) [PMID 26638075]; TPTE2 (IntAct/BioGRID) [PMID 27880917]; TRAK2 (BioGRID) [PMID 26186194]; TRIM37 (BioGRID) [PMID 32908313]; TRRAP (BioGRID) [PMID 17761535]; TSFM (IntAct/BioGRID) [PMID 26638075]; TTLL12 (IntAct/BioGRID) [PMID 26638075]; TTLL5 (IntAct/BioGRID) [PMID 26496610]; TUBA1A (IntAct/BioGRID) [PMID 26638075]; TUBA1B (IntAct/BioGRID) [PMID 26638075]; TXLNA (IntAct/BioGRID) [PMID 26638075]; TXLNG (IntAct/BioGRID) [PMID 26638075]; UBA2 (IntAct/BioGRID) [PMID 26638075]; UNC45A (IntAct/BioGRID) [PMID 26638075]; URI1 (IntAct/BioGRID) [PMID 26638075]; USP22 (IntAct/BioGRID) [PMID 26638075]; USP28 (BioGRID) [PMID 33961781]; UXT (IntAct/BioGRID) [PMID 26638075]; VASP (BioGRID) [PMID 34079125]; VIRMA (BioGRID) [PMID 29395067]; VOPP1 (IntAct) [PMID 16169070].
OFD1 interacts with VPS33B (BioGRID) [PMID 29778605]; WASHC2A (IntAct/BioGRID) [PMID 26638075]; WDR83 (IntAct/BioGRID) [PMID 26638075]; WDR90 (IntAct/BioGRID) [PMID 26496610]; WRAP73 (IntAct/BioGRID) [PMID 26496610]; XRN1 (BioGRID) [PMID 29395067]; YARS2 (IntAct/BioGRID) [PMID 26638075]; YWHAH (IntAct/BioGRID) [PMID 36931259].
OFD1 is in a complex with CEP20 (CORUM) [PMID 26643951]; KIAA0753 (CORUM) [PMID 26643951].